symporter activity
Pseudomonas aeruginosa PAO1, Gene Ontology annotations

Enables the active transport of a solute across a membrane by a mechanism whereby two or more species are transported together in the same direction in a tightly coupled process not directly linked to a form of energy other than chemiosmotic energy.

Identifier: GO:0015293
Parent terms: is a secondary active transmembrane transporter activity
Child terms with annotated genes: solute:monoatomic cation symporter activity (23)
Aspect: molecular function
Evidence codes: IEA electronic annotation

Genes annotated directly: enables, IEA (7):
- dctA (C4-dicarboxylate transport protein)
- gltP (glutamate/aspartate:proton symporter)
- kup (potassium transport system protein kup)
- PA0119 (C4-dicarboxylate transporter DctA)
- PA0809 (divalent metal cation transporter MntH)
- PA2042 (serine/threonine transporter SstT)
- PA4334 (manganese transporter MntH)

Further genes annotated to more specific terms (19):
gltS, trkH, putP, PA0846, PA0216, PA3641, PA1682, PA5473, PA2068, PA5530, fruA, uraA, lldP, PA4822, PA5291, PA2252, mucK, pcaT, PA2533
